Organism: Homo sapiens
Source: Enrichr library Rummagene transcription factors
Set type: gene sets mined from supplementary tables of open-access papers
Resource: https://rummagene.com/

Genes (125):
ELK3 CCNJ MBOAT7 CD2 EIF3D LGMN CD84 BMP2K KATNB1 CHST12 PRDX1 BANK1 ATP9A IGFBP4 GTF2F1 P4HA2 RGL1 RPL13 DPYD JARID2 ARHGEF10 AKAP13 CCDC81 PTPRD CBLB
MILR1 GBP1 GBP2 CYB5R2 PSD3 PTTG1IP PPP3CC EEF2 CCN2 CXCL3 KDM5B VPREB1 UPF1 FUT7 ERGIC3 P2RY14 CELSR1 FNDC3A LAT2 RIN3 CCNH KCTD12 NXN HIPK1 MME
CSRP2 SATB1 IFI44 DPYSL2 ETV6 MCAM RPL4 RPL3 RORA ALDH7A1 NPY KBTBD11 CCND3 TCL1A STAT4 MEF2C ECM1 WT1 GATA3 ITGA6 ITM2A GSE1 EIF4B GYG1 FNBP1
SCML2 NFIL3 TRIM38 GPR18 LEPROTL1 MAF MAST4 CHST2 ATF3 SMTN MFNG CEP68 CHD4 CHST15 CCNJL DENND3 SLC35E3 PTK2 IGF1R SLC43A3 RPL13A FBL SOX13 EEF1B2 GNA15
RCAN1 FHL1 SLC25A14 ATP2C1 PTK2B MSL2 KHDRBS3 GABBR1 PTP4A2 PHB2 NOP53 ADGRA3 SAMSN1 SH2D1A GBP3 RPL6 CXCL2 CXCL1 PTPRM PRKCQ CDK14 UPF3B RPS9 TSEN34 SPTBN1

Set: PMC5482637-oncotarget-08-36040-s002.xlsx-Table S1-Table S1 Candidates Of GATA3 Related Genes In Different Dataset Of B-ALL GATA3
Study: PMC5482637
